Organism: Mus musculus
Source: Alliance of Genome Resources curated wild-type expression
Aspect: anatomical structure

Genes expressed here (7):
- Larp1 (La ribonucleoprotein 1, translational regulator): (TS17, RNA in situ) PMID:10878606
- Fgf8 (fibroblast growth factor 8): (TS17, RNA in situ) PMID:9834185; (TS15, RNA in situ) PMID:21930923
- Edn1 (endothelin 1): (TS15, RNA in situ) PMID:25725491
- Olfm1 (olfactomedin 1): (TS13, RNA in situ) PMID:12385760
- Nkx2-6 (NK2 homeobox 6): (TS16, RNA in situ) PMID:9486544
- Cxcl12 (C-X-C motif chemokine ligand 12): (TS17, RNA in situ) PMID:32193486; (TS15, RNA in situ) PMID:26755698
- Cyp26b1 (cytochrome P450, family 26, subfamily b, polypeptide 1): (TS16, RNA in situ) PMID:11520679

Structure: 2nd branchial arch endoderm
Identifier: EMAPA:16278
Parent terms: is a branchial arch endoderm; part of 2nd branchial arch
